Organism: Gallus gallus
Source: Gene Ontology annotations
Aspect: molecular function
Evidence codes: IBA biological aspect of ancestor; IEA electronic annotation

Genes annotated directly (2):
- GRM7: enables, IBA; IEA
- GRM8: enables, IBA

GO term: group III metabotropic glutamate receptor activity
A G protein-coupled receptor that is activated by L-AP-4 and inhibits adenylate cyclase activity.
Identifier: GO:0001642
Parent terms: is a adenylate cyclase inhibiting G protein-coupled glutamate receptor activity
